Set: Hypogonadism, Isolated Hypogonadotropic
Species: Homo sapiens
Database: Enrichr library DisGeNET
Set type: genes associated with a disease
Resource: https://www.disgenet.org

Genes (116):
- A2ML1 (alpha-2-macroglobulin like 1)
- ACKR3 (atypical chemokine receptor 3)
- ADRA1A (adrenoceptor alpha 1A)
- ADRA2B (adrenoceptor alpha 2B)
- AIP (AHR interacting HSP90 co-chaperone)
- AMH (anti-Mullerian hormone)
- ANK1 (ankyrin 1)
- ANOS1 (anosmin 1)
- AXL (AXL receptor tyrosine kinase)
- BRAF (B-Raf proto-oncogene, serine/threonine kinase)
- BRD2 (bromodomain containing 2)
- BRS3 (bombesin receptor subtype 3)
- CBX2 (chromobox 2)
- CCDC141 (coiled-coil domain containing 141)
- CDH23 (cadherin related 23)
- CGB3 (chorionic gonadotropin subunit beta 3)
- CHD7 (chromodomain helicase DNA binding protein 7)
- CTDP1 (CTD phosphatase 1)
- CTNNB1 (catenin beta 1)
- CXCR6 (C-X-C motif chemokine receptor 6)
- CYP17A1 (cytochrome P450 family 17 subfamily A member 1)
- CYP19A1 (cytochrome P450 family 19 subfamily A member 1)
- DCAF17 (DDB1 and CUL4 associated factor 17)
- DHH (desert hedgehog signaling molecule)
- DMRT1 (doublesex and mab-3 related transcription factor 1)
- DUSP6 (dual specificity phosphatase 6)
- EDNRA (endothelin receptor type A)
- FEZF1 (FEZ family zinc finger 1)
- FGF17 (fibroblast growth factor 17)
- FGF8 (fibroblast growth factor 8)
- FGFR1 (fibroblast growth factor receptor 1)
- FLRT3 (fibronectin leucine rich transmembrane protein 3)
- FSHB (follicle stimulating hormone subunit beta)
- GJB2 (gap junction protein beta 2)
- GLI2 (GLI family zinc finger 2)
- GNRH1 (gonadotropin releasing hormone 1)
- GNRHR (gonadotropin releasing hormone receptor)
- GPR42 (G protein-coupled receptor 42)
- HDAC8 (histone deacetylase 8)
- HERC2 (HECT and RLD domain containing E3 ubiquitin protein ligase 2)
- HESX1 (HESX homeobox 1)
- HFE (homeostatic iron regulator)
- HS6ST1 (heparan sulfate 6-O-sulfotransferase 1)
- HSD17B3 (hydroxysteroid 17-beta dehydrogenase 3)
- IL17RD (interleukin 17 receptor D)
- KAT6B (lysine acetyltransferase 6B)
- KISS1 (KiSS-1 metastasis suppressor)
- KISS1R (KISS1 receptor)
- KRAS (KRas proto-oncogene, GTPase)
- LAS1L (LAS1 like ribosome biogenesis factor)
- LEP (leptin)
- LEPR (leptin receptor)
- LHB (luteinizing hormone subunit beta)
- LHX4 (LIM homeobox 4)
- LMNA (lamin A/C)
- LPAR2 (lysophosphatidic acid receptor 2)
- LZTR1 (leucine zipper like post translational regulator 1)
- MAGEL2 (MAGE family member L2)
- MAP3K1 (mitogen-activated protein kinase kinase kinase 1)
- MEN1 (menin 1)
- MKRN3 (makorin ring finger protein 3)
- MKRN3-AS1 (MKRN3 antisense RNA 1)
- NDN (necdin, MAGE family member)
- NPAP1 (nuclear pore associated protein 1)
- NR0B1 (nuclear receptor subfamily 0 group B member 1)
- NR5A1 (nuclear receptor subfamily 5 group A member 1)
- NRAS (NRAS proto-oncogene, GTPase)
- NSMF (NMDA receptor synaptonuclear signaling and neuronal migration factor)
- OTX2 (orthodenticle homeobox 2)
- PCSK1 (proprotein convertase subtilisin/kexin type 1)
- PNN (pinin, desmosome associated protein)
- PNPLA6 (patatin like domain 6, lysophospholipase)
- POLD1 (DNA polymerase delta 1, catalytic subunit)
- POLR3A (RNA polymerase III subunit A)
- POLR3B (RNA polymerase III subunit B)
- POU1F1 (POU class 1 homeobox 1)
- PRL (prolactin)
- PROK2 (prokineticin 2)
- PROKR2 (prokineticin receptor 2)
- PROP1 (PROP paired-like homeobox 1)
- PTPN11 (protein tyrosine phosphatase non-receptor type 11)
- PWAR1 (Prader Willi/Angelman region RNA 1)
- PWRN1 (Prader-Willi region non-protein coding RNA 1)
- RAB3GAP1 (RAB3 GTPase activating protein catalytic subunit 1)
- RAB3GAP2 (RAB3 GTPase activating non-catalytic protein subunit 2)
- RAF1 (Raf-1 proto-oncogene, serine/threonine kinase)
- RASA2 (RAS p21 protein activator 2)
- RIT1 (Ras like without CAAX 1)
- RNF216 (ring finger protein 216)
- RRAS (RAS related)
- SEMA3A (semaphorin 3A)
- SEMA3E (semaphorin 3E)
- SIX6 (SIX homeobox 6)
- SLC29A3 (solute carrier family 29 member 3)
- SNHG14 (small nucleolar RNA host gene 14)
- SNORD115-1 (small nucleolar RNA, C/D box 115-1)
- SNORD116-1 (small nucleolar RNA, C/D box 116-1)
- SNRPN (small nuclear ribonucleoprotein polypeptide N)
- SOS1 (SOS Ras/Rac guanine nucleotide exchange factor 1)
- SOS2 (SOS Ras/Rho guanine nucleotide exchange factor 2)
- SOX10 (SRY-box transcription factor 10)
- SOX2 (SRY-box transcription factor 2)
- SOX3 (SRY-box transcription factor 3)
- SOX9 (SRY-box transcription factor 9)
- SPRY4 (sprouty RTK signaling antagonist 4)
- SRA1 (steroid receptor RNA activator 1)
- SRPX (sushi repeat containing protein X-linked)
- SRY (sex determining region Y)
- SSTR4 (somatostatin receptor 4)
- TAC3 (tachykinin precursor 3)
- TACR3 (tachykinin receptor 3)
- TFR2 (transferrin receptor 2)
- TP63 (tumor protein p63)
- WDR11 (WD repeat domain 11)
- WT1 (WT1 transcription factor)
- ZMPSTE24 (zinc metallopeptidase STE24)
